# ANKRD30B

Organism: Homo sapiens
Source: Harmonizome dataset Pathway Commons Protein-Protein Interactions
Set type: interacting protein
Association: protein-protein associations from low-throughput or high-throughput protein-protein interaction data
Measurement: association by data aggregation

ankyrin repeat domain 30B.  (NCBI Entrez Gene Database, 374860)

Genes (161):
FUBP3 RPS29 SRSF4 HNRNPLL EWSR1 G3BP1 ELAVL1 PECR XRN2 RPS14 U2AF2 KHSRP RPS18 ZC3HAV1 RBM27 RPS26 SRSF2 BCLAF1 DHX9 RPL23A SUB1 SLIRP RPS23 NUCLEOLIN PABPN1
RBMX GTF2I FXR1 U2AF1 POLR3D RBM39 TSLIG3B THRAP3 IGF2BP3 HNRNPA1 HSPA8 DDX5 SNRPD1 PRKDC SND1 MTDH DDX6 FUS HDLBP SHMT2 DIS3 ILF2 RPS3A CSDE1 TSLIG3A
RBM19 FUBP1 PARP1 SRSF6 SRSF5 RPS6 RPS13 LRPPRC EML4 CIRBP HSPA1B ILF3 XRCC6 YTHDF1 SRSF3 TRIM28 POLR1C CCAR1 HNRNPA2B1 RPL17 FBL SRSF1 SSBP1 NXF1 RPS9
MOGS RPS25 TIAL1 CAMSAP3 PEG10 A1CF PCBP1 HNRNPAB USP10 RNMT RPS2 DDX17 ALYREF STRAP EIF4B DDX3X RPL38 SNRPD2 TRA2B RTRAF RBM14 PTBP1 POLR3A EIF4H NONO
RPS10 POLR2E LSM14A XRCC5 POLRMT SYNCRIP SRP14 PEG3 EXOSC6 HNRNPD HNRNPDL POLR2H SNRNP200 G3BP2 RPL23 KHDRBS1 TSLIG2 RPS24 HNRNPU PSPC1 EXOSC4 HNRNPR PNN MATR3 POLR3C
RPL31 RPS15A EHHADH RPS28 SERBP1 DAZAP1 RTCB RPS8 SRP9 RPS7 POLR3E SFPQ MGME1 MARK2 HNRNPA0 HNRNPA3 RBM10 EPB41L5 MRPS9 RPL22 BPIFC MAP4 RPS3 SRSF7 HNRNPK
PRRC2A DDX1 IGF2BP1 RPS4X RPS11 RPS12 HNRNPL CAPRIN1 TUBB TFAM TIA1

Link: http://www.ncbi.nlm.nih.gov/gene/374860
